# GATA3 21867929 ChIP-Seq TH1 Mouse

Organism: Mus musculus
Source: Enrichr library ChEA 2022
Set type: target genes near binding peaks of a transcription factor in ChIP experiments
Resource: https://maayanlab.cloud/chea3/

Genes (1372):
Grp, A3galt2, Abcb7, Abcc2, Abcf1, Abcg1, Abhd3, Abhd5, Abi1, Abl2, Abra, Abtb1, Abtb2, Ace, Acer1, Ccr10, Ackr5, Acp5, Acsl1, Acsl5, Acta1, Actr2, Actr3, Acvr1c, Adam10,
Adam21, Adamts13, Adamts15, Adamts19, Adamts1, Adamts8, Adamts9, Adamtsl2, Adck5, Adcy3, Add2, Ado, Adra1a, Adrb1, Adrb2, Aen, Aff2, Ahcyl1, Aif1l, Aifm1, Aifm3, Akap14, Aldh1a1, Aldh3a1, Aldh3a2,
Aldh3b2, Aldh5a1, Aldh9a1, Alg10, Alkbh1, Alkbh7, Mak, Alx1, Amdhd2, Amn1, Amt, Angptl3, Ankrd13d, Ankrd27, Ankrd33b, Ankrd37, Anp32b, Antxrl, Anxa13, Anxa4, Ap2m1, Ap2s1, Ap3b2, Apba3, Apbb1ip,
Apcdd1, Aplf, Apln, Apool, Arap3, Arg2, Arhgap17, Arhgap24, Arhgap9, Arhgef10, Arhgef2, Arhgef5, Arih1, Arl6ip1, Arl6ip5, Arrdc1, Arrdc2, Artn, Asb14, Asf1a, Asf1b, Asgr1, Asphd1, Aspm, Asprv1,
Asxl1, Asxl2, Asxl3, Atf7, Atg5, Atn1, Atox1, Atp10b, Atp1b2, Atp6v1d, Atp8b2, Atp8b3, Avil, B3galnt2, B3gat2, B3gnt4, Baiap3, Bbs1, Bbs7, Bckdk, Bcl11b, Bcl2l11, Bcorl1, Bcr, Bglap,
Bhmt2, Bin1, Blcap, Blnk, Bmp2k, Bmp3, Bmp4, Bms1, Bnc2, Bnip2, Btbd2, Btnl9, Btrc, C1galt1c1, C1ql1, Cabp7, Cacna1d, Cacna1i, Cacnb2, Cacnb4, Calb2, Camk1, Camk2n2, Camta2, Capsl,
Capza2, Capzb, Carhsp1, Carns1, Casp6, Casp8ap2, Casq1, Catsper1, Ccdc110, Ccdc124, Ccdc134, Ccdc142, Ccdc150, Ccdc85c, Ccdc90b, Ccl26, Ccl5, Ccm2, Ccnb1ip1, Ccnc, Ccng1, Ccnj, Ccno, Ccnyl1, Cd274,
Cd28, Cd38, Cd5l, Cd69, Cd70, Cd86, Cdc42ep1, Cdc50b, Cdc6, Cdcp2, Cdh10, Cdh11, Cdh20, Cdh22, Cdh6, Cdh9, Cdhr1, Cdhr4, Cdk15, Cdk19, Cdk20, Cdkal1, Cel, Celf4, Celf6,
Cenph, Cep192, Cerk, Cfp, Cgn, Ch25h, Chat, Chchd7, Chd3, Chfr, Chl1, Chmp4b, Chrac1, Chrna2, Chst11, Chuk, Cimap1d, Cisd3, Cited2, Ckmt2, Clca2, CLCA4, Clcc1, Cldn7, Clec18a,
Clec2l, Clk3, Cltb, Cltc, Clybl, Cmtm4, Cnih3, Cnn1, Cnot6, Cntln, Cntn1, Cntn2, Cntn5, Cntnap1, Coasy, Cobl, Col12a1, Col20a1, Commd1, Commd3, Cope, Coq10a, Coq10b, Coq5, Coro1b,
Cox7b, Cox7b2, Cox7c, Cpap, Cpe, Crct1, Crebbp, Crebzf, Crisp2, Crtap, Crtc1, Crybb2, Csde1, Cse1l, Csn3, Csnk1d, Cstb, Cstf2, Cstf3, Ctag2, Ctf1, Cth, Ctnnb1, Ctnnd2, Ctps2,
Ctsb, Ctu1, Cul7, Cul9, Cwf19l2, Cx3cl1, Cxcr5, Cxxc1, Cybb, Cylc1, Cpn1, Cyp1b1, Cyp46a1, Cyp8b1, Dazl, Dbnl, Dcaf4, Dclk2, Dclre1b, Dclre1c, Dcp1a, Ddhd2, Ddo, Ddr1, Ddrgk1,
Ddx1, Ddx10, Ddx17, Ddx19b, Dennd2a, Dennd4a, Dffb, Dgkz, Dhrs7c, Hrh2, Dis3l2, Disp2, Dlec1, Dlg2, Dlg4, Dll1, Dmbx1, Dmgdh, Dmrtb1, Dmrtc1b, Dmtf1, Dmxl2, Dnajb7, Dnd1, Dock6,
Dolk, Dpep3, Dpm3, Dram1, Drc5, Dsc2, Dsc3, Dsel, Dstyk, Dtna, Dtnbp1, Dtx3l, Dusp21, Dusp22, Dusp26, Dusp4, Dusp5, Dyrk3, Dyrk4, Dysf, Dzip1l, Ebf2, Edem3, Edn2, Eeig1,
Eeig2, Ehd1, Eif1ad, Eif2b2, Eif2d, Eif3a, Eif3h, Eif4a2, Eif4ebp2, Eif4enif1, Elfn1, Ell, Ell3, Emcn, Emx2, Enc1, Endod1, Enthd1, Entpd6, Ep400, Epc1, Epcam, Epha3, Epyc, Eral1,
Erbb3, Ercc4, Erg, Esco1, Esd, Etfa, Etnk2, Etv3, Evi5, Exoc2, Exosc9, F10, F2r, F2rl1, F2rl2, F8, Fam117a, Fam120b, Fam131b, Fam151a, Fam163b, Fam171a2, Fam199x, Fam20a, Fam3c,
Fam98b, Fancb, Fancc, Fancf, Farp2, Fas, Fastkd1, Fbp1, Fbxl18, Fbxo16, Fbxo30, Fbxw4, Fchsd1, Fcrla, Fermt3, Fgd6, Fgf1, Fgf16, Fgf18, Fgg, Fibcd1, Fibin, Fktn, Flrt1, Fmnl2,
Fndc3b, Fndc5, Folh1, Foxd1, Fpgt, Frmd6, Fryl, Fsd1l, Fthl17e, Fuca1, FUT10, Fuz, Fxr1, Fxyd4, Fyttd1, Fzd10, Gab2, Gabbr2, Gabpb1, Gabrr3, Galr3, Gas2l2, Gatad1, Gch1, Gcm1,
Gcnt4, Gde1, Gdf11, Gdf15, Gfi1, Gfra2, Ggnbp2, Ghr, Gimap1, Gimap4, Gins4, Gipc3, Gja1, Gja10, Gjb3, Gjc3, Glb1, Glipr1, Glis2, Gls2, Glt1d1, Gna13, Gnat2, Gnptab, Golga1,
Golga4, Gorasp1, Got1, Gp5, Gpbp1l1, Gpc4, Gpc5, Gpc6, Gpn1, Gpr101, Gpr119, Gpr141, Gpr158, Gpr160, Gpr179, Gpr18, Gpr180, Gpx1, Gpx2, Grb7, Grina, Grm7, Grm8, Grtp1, Gsg1l,
Gsx1, Gtf2a1l, Gtf2h2, Gulp1, Hao1, Hapln3, Haus6, Hck, Hdac1, Hdac10, Hdlbp, Heg1, Hemk2, Hes5, Hesx1, Hexa, Hexb, Hhatl, Hinfp, Hint3, Hltf, Hlx, Hmgn3, Hmmr, Hmx2,
Hnf4g, Hnrnpab, Hnrnpd, Hnrnpf, Hoxa5, Hoxa6, Hoxb7, Hoxb8, Hoxc9, Hoxd11, Hoxd12, Hpcal1, Hps1, Hpse, Hsf1, Hspa1b, Hspa8, Hspb3, Hsph1, Htr1a, Htr2b, Htr4, Hus1b, Hvcn1, Dap,
Iars2, Idh2, Idi1, Ifi44, Ifit3, Ifngr2, Ifrd1, Ift54, Ift70b, Igsf5, Ikzf3, Il10ra, Il12a, Il17a, Il31, Il31ra, Il5ra, Ildr1, Impdh2, Ing1, Inhbb, Inhbc, Insl3, Insl5, Ipcef1,
Ipo5, Ippk, Iqgap2, Iqgap3, Itfg1, Itga9, Itgb6, Itpkb, Ivns1abp, Jak2, Josd1, Jtb, Kat2b, Katnal2, Kcnab1, Kcnd2, Kcng1, Kcnh6, Kcnj11, Kcnj3, Kcnk6, Kcnn2, Kcnq5, Kcnrg, Kdm3a,
Khk, Kif11, Kif14, Kif20b, Kifap3, Kifc1, Kir3dl2, Klc1, Klf17, Klf4, Klhdc7a, Klhdc7b, Klhl13, Klhl26, Klhl4, Klhl5, Klhl6, Klk13, Klk5, Klrk1, Kras, Krt1, Krt19, Krt33a, Krt34,
Krt78, Krt83, Krt84, Krtap10-10, Krtap16-1, Krtap27-1, Lag3, Lbx2, Lce1d, Lce3c, Lce6a, Lcn10, Ldhc, Lef1, Lemd2, Lgals8, Lgi2, Lgr4, Lhfpl5, Lhx8, Lhx9, Lias, Lilrb4a, Limd1, Limk1,
Lin7a, Lin7c, Lingo3, Lipf, Lipn, Llgl2, Lmbr1, Lpar5, Lpo, Lrit1, Lrrc14b, Lrrc42, Lrrc43, Lrrc49, Lrrfip2, Lrrtm1, Lsm5, Lst1, Ly6h, Lyn, Lypd1, Lypla1, Lyplal1, Lyzl6, Lztr1,
Maff, Mafk, Magea1, Magea8, Mageb16, Mageb3, Magix, Magoh, Malt1, Mamld1, Man2a2, Manbal, Map1lc3b, Map3k12, Map4k2, Map4k3, Mapk1, Mapk12, Mapkapk3, Mapt, Masp1, Mast1, Mastl, Mat2a, Matr3,
Mbd6, Mblac1, Mcm5, Mcoln1, Mdn1, Mecp2, Med10, Med13l, Med25, Med28, Med31, Med8, Men1, Mep1a, Mesp1, Hgf, Metrnl, Mettl5, Mgat5b, Mgmt, Mknk2, Mkrn2, Mkx, Mlst8, Mlx,
Mmp12, Mmp8, Mns1, Moap1, Mos, Mon2, Moxd1, Mpdz, Mpeg1, Mpg, Mrpl19, Mrpl36, Mrpl37, Mrpl39, Mrpl45, Mrpl47, Mrpl52, Mrps10, Mrps27, Mrps9, Ms4a3, Msl1, Msr1, Mt4, Psap,
Mthfr, Mthfs, Mtif2, Mustn1, Mx2, Mybbp1a, Mybl2, Myh10, Myl3, Myl4, Myl6, Myo19, Myo1b, Myof, Myom2, N4bp2, Naa25, Naca, Nae1, Nagk, Nap1l2, Napepld, Nbn, Ncald, Ncan,
Nceh1, Nckap1, Ndfip2, Ndufa2, Ndufa6, Ndufc2, Ndufs4, Nedd9, Nek10, Neto2, Neu3, Nfam1, Nfatc2ip, Nfe2, Nfe2l2, Nfyb, Nfyc, Nicn1, Nipal4, Nlgn2, Nlrc5, Nob1, Nol10, Nomo1, Nop2,
Nphp1, Nphs2, Nps, Npy1r, Nr1h2, Nr2e1, Nr4a3, Nr5a1, Nrn1l, Nrtn, Nt5c, Ntf3, Nts, Ntsr1, Nudc, Nudt11, Nudt14, Nudt15, Nudt21, Nudt4, Nudt7, Nudt9, Nuf2, Numb, Nup107,
Nup35, Nup98, Nxf2, Nxn, Oas2, Odf4, Ogdh, Ogfr, Olfml2b, Olr1, Ophn1, Osbpl9, Osmr, Ostm1, Otud1, Otud7b, Oxtr, P2rx2, P4hb, Pacsin1, Pafah2, Paip2b, Pak3, Pak4, Palm,
Pappa, Parp8, Pawr, Pcdh19, Pcdhb1, Pcdhb14, Pcdhb15, Pcdhb3, Pcdhga6, Pcid2, Pcmtd1, Pcolce2, Pcp2, Pctp, Pdcd7, Pde8b, Pdia5, Pdlim7, Pdp1, Pdrg1, Pdss2, Pdzd9, Per2, Pex10, Pex14,
Pex7, Pfkfb1, Pfkp, Pgrmc2, Phb2, Phf14, Phf20, Phf23, Phospho2, Phyhip, Pigg, Pigm, Pik3ip1, Pin1, Pipox, Pkmyt1, Pla1a, Pla2g15, Pla2g7, Plaa, Plagl2, Plbd1, Plcb2, Plcd1, Plcl1,
Plcl2, Plcxd1, Plec, Plekha5, Plekhg3, Plekhg5, Plekhh3, Plekhm1, Plin1, Plk2, Plxnb2, Pm20d1, Pnkd, Pnma3, Pno1, Pnpla5, Pnpo, Pold3, Polg, Poli, Poln, Polr3e, Polr3g, Pomc, Pop4,
Pou2f1, Pou2f2, Ppan, Ppbp, Ppcdc, Ppfia2, Ppil3, Ppm1g, Ppp1r13b, Ppp1r3b, Ppp2ca, Ppp6c, Pram1, Pramel13, Prdm9, Prkaa1, Prkab1, Prkcd, Prkrip1, Prlh, Prmt6, Proc, Prox1, Prox2, Prpf19,
Prps1l1, Prr16, Prrg3, Prrt2, Prrx2, Psd3, Psd4, Pskh1, Psmd1, Psmd7, Pstpip2, Pten, Ptgds, Ptgr1, Ptk2b, Ptpn11, Ptpn4, Ptpra, Ptprg, Ptprn, Ptpro, Ptprs, Pum1, Pum2, Pvalb,
Pxk, Pycr1, Pygb, Pygm, Qrsl1, Qtgal, R3hcc1, Rab11fip2, Rab11fip4, Rab17, Rab24, Rab34, Rab3a, Rab6b, Rabep1, Rabgap1l, Rabggta, Rad50, Rag1, Raly, Rapgef2, Rasl10b, Rassf1, Rassf10, Rb1,
Rbbp8, Rbm12b1, Rbm15, Rbm4b, Rbm6, Rbpj, Rcl1, Rcsd1, Reep2, Reep3, Reep4, Reep5, Rela, Rfesd, Rfng, Rfx4, Rgma, Rgs1, Rgs14, Rgs19, Rhd, Rhobtb1, Rhoc, Rhod, Rimbp3,
Rin1, Rnase12, Rnf10, Rnf11, Rnf123, Rnf135, Rnf170, Rnf2, Rnf222, Snurf, Rnf41, Rnf6, Rnf8, Rngtt, Rnpepl1, Rpl10a, Rpl31, Rpl35, Rpl36al, Rpp30, Rpp38, Rps5, Rreb1, Rsph9, Rspo2,
Rtn4rl1, Rundc3a, Rusc1, Rwdd2b, Rxra, Rxrg, Rybp, Ryr3, S100a10, S100g, S1pr2, Sack1e, Sae1, Sap30, Sass6, Scap, Scaper, Scara3, Scgb3a2, Scgn, Scin, Scnn1a, Scnn1b, Scube2, Sema3e,
Sema7a, Semg1, Senp2, Senp8, Serbp1, Serpina11, Serpina12, Serpinb10, Serpinf2, Sertad2, Setd1a, Sf3b2, Sfi1, Sft2d1, Sfxn5, Sgce, Sh3bgr, Sh3gl3, Sh3glb2, Shank3, Sike1, Six4, Slc12a2, Slc12a9, Slc16a4,
Slc17a7, Slc17a9, Slc1a4, Slc20a1, Slc22a14, Slc22a3, Slc24a3, Slc25a16, Slc25a21, Slc25a40, Slc27a2, Slc28a1, Slc30a3, Slc35a4, Slc35e3, Slc38a4, Slc39a10, Slc39a5, Slc5a6, Slc6a18, Slc6a7, Slc7a4, Lat2, Slco2b1, Slurp1,
Smad7, Smarca5, Smarcal1, Smcr8, Smg6, Smg7, Sms, Smyd1, Snai1, Snap23, Snapc1, Snrnp27, Snrnp70, Snrpb, Snrpd3, Snx25, Snx29, Snx5, Sox3, Sox8, Spaca5, Spag11a, Spata3, Spata7, Spef1,
Spem1, Spg21, Spink8, Spint2, Spint4, Spire2, Spocd1, Spock3, Spryd4, Sqle, Sra1, Add1, Srgap1, Srp68, Srpx, Srrm1, Srrt, Ssbp1, Ssr2, Sstr2, Sstr3, Sstr5, St8sia4, Stambpl1, Stat4,
Stc2, Stk24, Stk25, Stk38, Stmn3, Styx, Sulf1, Supt3, Syap1, Syn1, Synpo2l, Syt6, Syt9, Sytl1, Sytl5, Taar2, Tacc3, Tagap, Tanc1, Tatdn1, Tatdn2, Tax1bp3, Tbc1d14, Tbc1d20, Tbc1d22a,
Tbc1d24, Tbc1d9, Tbc1d9b, Tbpl2, Tcf25, Teddm1a, Tekt4, Tektl1, Terf2ip, Tex11, Tex14, Tex15, Tgfa, Tgfb1, Tgm5, Thap7, Thbs3, Timcc, Timm23, Tlr6, Tlr7, Tm6sf1, Tmcc3, Tmem102, Tmem114,
Tmem125, Tmem126b, Tmem131, Tmem192, Tmem209, Tmem212, Tmem214, Tmem222, Tmem74, Tmem86b, Tmem88, Tmod3, Tmprss11d, Tmprss11f, Tmprss4, Tmtc2, Tnfaip8l2, Tnfrsf11a, Tnfrsf12a, Tnfrsf17, Tnfsf13b, Tnip3, Tnk2, Tnks2, Tnnc2,
Tnp2, Tnrc6b, Tns4, Tob1, Tomm20, Tomm7, Tor2a, Tppp, Traf3ip2, Trappc3, Trhde, Trib1, Trim29, Trim34a, Trim58, Trim66, Trim7, Trmt112, Trnau1ap, Trpc4, Trpm7, Tsc22d2, Tsen15, Tsen2, Tsfm,
Tsg101, Tsnax, Tspan10, Tspan31, Tspyl2, Tspyl4, Ttc23, Ttc9, Ttf1, Ttll2, Tuba8, Tubb6, Tusc1, Twf1, Twist2, Twsg1, Txnl4b, Tyk2, Uba6, Ubap1, Ube2a, Ube2b, Ube2d3, Ube2f, Ube2g2,
Ube2j1, Ube2l3, Ube2q2, Ube2r2, Ube4a, Ubn2, Ubr2, Ubxn2b, Ubxn7, Uck2, Uevld, Ugt1a5, Uimc1, Ulk1, Ulk3, Umps, Unk, Upp2, Urgcp, Vac14, Vapb, Veph1, Vgll4, Vhl, Vip,
Vps26a, Vps33b, Vps54, Vrk2, Vstm2a, Vsx1, Wac, Wasl, Wdr18, Wdr62, Wdr74, Wdr76, Wdr81, Wdsub1, Whrn, Wiz, Wnt16, Wnt7b, Xkr6, Xpa, Xtbd1, Yipf7, Ypel4, Ythdc1, Zap70,
Zbtb40, Zbtb44, Zcchc18, Zcchc7, Zcchc9, Zdhhc21, Zdhhc24, Zdhhc9, Zfp2, Zfp3, Zfp42, Zfp90, Zfp91, Zfr2, Zic1, Zik1, Zmat1, Zmat4, Zmat5, Zscan18, Zswim6, Zyx

Study: PMID:21867929
